Gene set: air
Species: Homo sapiens
Database: Harmonizome dataset GeneRIF Biological Term Annotations
Set type: biological term
Association: gene-biological term associations from literature-supported statements describing functions of genes
Measurement: association by literature curation

Genes (39):
- ACE (angiotensin I converting enzyme)
- ADRB2 (adrenoceptor beta 2)
- ARG2 (arginase 2)
- CSF2 (colony stimulating factor 2)
- CXCL8 (C-X-C motif chemokine ligand 8)
- EPHX1 (epoxide hydrolase 1)
- FOXP3 (forkhead box P3)
- GSS (glutathione synthetase)
- GSTCD (glutathione S-transferase C-terminal domain containing)
- GSTM1 (glutathione S-transferase mu 1)
- GSTM2 (glutathione S-transferase mu 2)
- GSTP1 (glutathione S-transferase pi 1)
- GSTT1 (glutathione S-transferase theta 1)
- HFE (homeostatic iron regulator)
- HMOX1 (heme oxygenase 1)
- HSP90AA1 (heat shock protein 90 alpha family class A member 1)
- HSPA1A (heat shock protein family A (Hsp70) member 1A)
- HSPA8 (heat shock protein family A (Hsp70) member 8)
- HSPD1 (heat shock protein family D (Hsp60) member 1)
- IGF1 (insulin like growth factor 1)
- LPCAT1 (lysophosphatidylcholine acyltransferase 1)
- MBL2 (mannose binding lectin 2)
- MDK (midkine)
- MET (MET proto-oncogene, receptor tyrosine kinase)
- MMP9 (matrix metallopeptidase 9)
- MUC5AC (mucin 5AC, oligomeric mucus/gel-forming)
- NOS3 (nitric oxide synthase 3)
- NQO1 (NAD(P)H quinone dehydrogenase 1)
- SCGB1A1 (secretoglobin family 1A member 1)
- SPAM1 (sperm adhesion molecule 1)
- STATH (statherin)
- TLR2 (toll like receptor 2)
- TLR4 (toll like receptor 4)
- TNFSF11 (TNF superfamily member 11)
- TP53 (tumor protein p53)
- TRPM8 (transient receptor potential cation channel subfamily M member 8)
- TRPV4 (transient receptor potential cation channel subfamily V member 4)
- VWF (von Willebrand factor)
- XRCC5 (X-ray repair cross complementing 5)
